oxidoreductase activity, acting on CH-OH group of donors
Escherichia coli K-12, Gene Ontology annotations

Catalysis of an oxidation-reduction (redox) reaction in which a CH-OH group act as a hydrogen or electron donor and reduces a hydrogen or electron acceptor.

Identifier: GO:0016614
Parent terms: is a oxidoreductase activity
Child terms with annotated genes: glucose dehydrogenase activity (2); lactate dehydrogenase activity (11); choline dehydrogenase activity (1); malate dehydrogenase activity (5); oxidoreductase activity, acting on the CH-OH group of donors, NAD or NADP as acceptor (95); oxidoreductase activity, acting on the CH-OH group of donors, cytochrome as acceptor (3); oxidoreductase activity, acting on the CH-OH group of donors, oxygen as acceptor (1); oxidoreductase activity, acting on the CH-OH group of donors, quinone or similar compound as acceptor (9); glycolate dehydrogenase activity (3); (2R)-oxo-acid reductase activity (8); (S)-2-hydroxyglutarate dehydrogenase activity (3); (R)-2-hydroxyglutarate dehydrogenase activity (2)
Aspect: molecular function
Evidence codes: IEA electronic annotation

Genes annotated directly: enables, IEA (10):
betA gcd gldA hcxA lhgD lldD mqo ygfF yghA zwf

Further genes annotated to more specific terms (98):
adhE adhP ahr allD arnA aroE chbF dkgA dkgB dld dmlA dxr eutG fabG fadB fadI fadJ fcl frmA fucO garR gatD ghrA ghrB glcD
glcE glcF glpA glpB glpC glpD glxR gnd gpr gpsA guaB hcxB hdhA hisD icd idnD idnO ilvC kduD ldhA leuB lgoD maeA maeB mdh
melA metL mtlD paaH panE pdxA pdxB pdxI rfbD ribD rutE serA srlD tas tdh thrA ucpA ugd uxaB uxuB wecC yahK ybbO ycjQ ycjS
ydfG ydfI ydgJ ydiB ydiJ ydjG ydjJ yeaE yeiQ ygbJ ygcU ygcW yggP yhhX yiaK yiaY yihU ykgE ykgF ykgG yliI yphC yqhD
